Organism: Homo sapiens
Source: Enrichr library Rummagene signatures
Set type: gene sets mined from supplementary tables of open-access papers
Resource: https://rummagene.com/

Labelled up (25):
- KIF5A (kinesin family member 5A)
- ZBTB8A (zinc finger and BTB domain containing 8A)
- RNASEH2A (ribonuclease H2 subunit A)
- DCTN2 (dynactin subunit 2)
- AGAP2 (ArfGAP with GTPase domain, ankyrin repeat and PH domain 2)
- TBXT (T-box transcription factor T)
- OS9 (OS9 endoplasmic reticulum lectin)
- QSER1 (glutamine and serine rich 1)
- POLR2K (RNA polymerase II, I and III subunit K)
- TSPAN31 (tetraspanin 31)
- TARS2 (threonyl-tRNA synthetase 2, mitochondrial)
- CDK4 (cyclin dependent kinase 4)
- BLZF1 (basic leucine zipper nuclear factor 1)
- NSMCE2 (NSE2 SUMO ligase component of SMC5/6 complex)
- PIP4K2C (phosphatidylinositol-5-phosphate 4-kinase type 2 gamma)
- MAGEC2 (MAGE family member C2)
- PHF20L1 (PHD finger protein 20 like 1)
- DTX3 (deltex E3 ubiquitin ligase 3)
- MARS1 (methionyl-tRNA synthetase 1)
- EGFR (epidermal growth factor receptor)
- CNIH2 (cornichon family AMPA receptor auxiliary protein 2)
- DAP3 (death associated protein 3)
- PDCD5 (programmed cell death 5)
- OR10P1 (olfactory receptor family 10 subfamily P member 1)
- TBX10 (T-box transcription factor 10)

Set: PMC8630779-NIHMS1757901-supplement-6.xlsx-PCAWG SINE 20Kb SV-expr UP-Gene Id
Study: PMC8630779
